# O-methyltransferase activity

Organism: Danio rerio
Source: Gene Ontology annotations
Aspect: molecular function
Evidence codes: IBA biological aspect of ancestor; IDA direct assay; IEA electronic annotation

Catalysis of the transfer of a methyl group to the oxygen atom of an acceptor molecule.

Genes annotated directly (3):
- bcdin3d (BCDIN3 domain containing): enables, IBA
- henmt1 (HEN methyltransferase 1): enables, IDA PMID:20859253; IEA; IBA
- mepcea (methylphosphate capping enzyme a): enables, IBA

Genes annotated directly: enables, IEA (10):
- asmtl (acetylserotonin O-methyltransferase like)
- asmt (acetylserotonin O-methyltransferase)
- cmtr1 (cap methyltransferase 1)
- mepceb (methylphosphate capping enzyme b)
- tomt (transmembrane O-methyltransferase)
- comta (catechol-O-methyltransferase a)
- comtd1b (catechol-O-methyltransferase domain containing 1b)
- cmtr2 (cap methyltransferase 2)
- comtd1a (catechol-O-methyltransferase domain containing 1a)
- comtb (catechol-O-methyltransferase b)

Further genes annotated to more specific terms (7):
pcmtl, mrm3b, mrm3a, pcmt1, pcmtd2b, pcmtd1, dcph1

Identifier: GO:0008171
Parent terms: is a methyltransferase activity
Child terms with annotated genes: methyltransferase cap1 activity (2); carboxyl-O-methyltransferase activity (5); catechol O-methyltransferase activity (3); acetylserotonin O-methyltransferase activity (1); RNA 2'-O-methyltransferase activity (4); methyltransferase cap2 activity (1); RNA 5'-gamma-phosphate methyltransferase activity (1)
